Organism: Homo sapiens
Source: ChEA3 tissue library, all tissues
Content: genes co-expressed with the factor in samples of this tissue

Co-expressed genes (300):
RAVER2, UCN, TSSC2, RP11-55K22.2, CHD7, UNCX, NHLH1, IGF2BP2, RP11-108K3.5, MAPKAPK5, POLR1B, MBTD1, DNAAF2, CECR2, RCOR2, RPS15AP38, MEX3A, RP11-462B18.3, ZNF445, SELENOV, RP11-747H12.5, PLEKHA8, ZNF589, SPIN4, TRIM71,
PRDM10, IGF2BP3, ZNF431, CHD4, SPSB4, HERC2P5, LIN28B, NEMP1, PRKG2, HERC2P8, GPC2, PRAMENP, ADAMTS20, TIMELESS, ZNF26, ZNF618, SFPQ, GREB1L, JARID2, RAB3GAP2, CBX2, POU3F1, USP32P1, MLLT10, RP11-218F4.2,
SMARCC1, UBXN7, ZFTA, TRPV1, RP11-382A20.3, RP3-405J10.5, PRR14L, BAZ1B, ARID1A, TRIM24, SMARCA5, MINDY2, ZNRF1, RBM25, IPO9, DNMT3A, ARID3B, RPL17, NINL, RP11-484L7.2, NUFIP2, ZNF496, ZNF678, CTNS, IQCF1,
AC073065.3, ZMYND11, CTD-2218G20.1, ZNF785, LEO1, USF3, POLR3DP1, CBX1, SALL2, RP11-542C16.2, RPL7AP71, EFS, ZNF280C, RPL7P9, PEX26, DHTKD1, ICE1, CCAR1, NSD1, CTD-2547L16.3, MAPK8, RPS3P2, WNK3, MYH10, MAVS,
SLX4, POU2F1, PSIP1, SON, IGF2BP1, SLC9A4, BAZ2A, WNT2B, LEMD1, ZNF292, MAP6, C17orf75, ZNF782, KRT18P51, FNDC5, KAT6A, KIAA1958, ST3GAL2, PSKH2, RP11-10O17.1, CNIH2, KHDRBS1, PNISR, TMEM212, ZNF665,
TXNL4A, TNRC6A, RYK, TCF7L1, TRAF4, CEP78, INSM1, ZNF793, MTMR1, TCF20, AGPAT4, ACVR2B, LRRN1, LIN28A, CDKN1C, RPAIN, SLC35E3, RSF1, ZNF738, EP300, FBXO48, NKAIN1, SCAND2P, ZNF48, WDFY3,
PHF21B, ZFP14, HNRNPD, GNRHR2, WDR11, MED13, SCAI, OAZ2, AFDN, NAA40, KLHL23, PDCD7, TPSG1, CNNM2, CDC25A, DDX52, USP6NL, KPNB1, ZNF551, MRRF, SLTM, HEMK1, NKAIN4, DDX18, ZNF629,
FAM229A, MAN2A1, ACBD7, HDIP1, RPS15AP16, DDX6, AC136352.2, TRAPPC12, SPAST, MCPH1, MSI2, FGF22, GPM6A, ZNF221, PCDH17, FUBP1, STMN2, SIN3A, SFSWAP, BRD7, RPL17P25, KIAA1143, VANGL2, PANK1, HIC2,
RPL37, AGO1, SEMA6A, SS18L1, SRPK2P1, NAV1, NASP, RPS6KA5, USP37, TICRR, LASP1NB, CROCCP3, HTATSF1, RPS11, RBBP6, ONECUT3, YLPM1, TAS2R20, ITSN1, PHF6, PMS1, TPBGL, RP11-445N18.3, KLF12, RND1,
MGAT4D, GPR19, NEUROG3, KLHL35, ZNF681, AC007365.4, ZNF562, AGO3, GJC1, PCDH11X, HMGB3, ZNF616, MAPK6, ANKRD20A5P, NUCKS1, ZNF891, TOP1, SMARCD1, NHLH2, LL0XNC01-131B10.2, RBM12, GPATCH2L, FAM222B, RBM12B, ZNF814,
HIGD2B, TMX2-CTNND1, RP11-361M4.1, RCN2, BACH2, ILF3, SMG1, IGDCC3, ZBTB12, DDX17, CCDC14, MDN1, ASIC1, MIPOL1, NUGGC, ZNF90P1, KDM5A, SUDS3, RPL17P19, NEDD4, TRIM33, SOCS7, RUFY3, AC093826.1, ZNF605,
UBR5, IDE, ZNF100, HMGB1P39, CTC-550B14.1, HNRNPU, MIB1, CHD8, NCBP3, MCM3AP, ZC3H13, MGA, TAF1, MYEF2, NHLRC2, RP11-8J23.1, ZSWIM5, SINHCAF, RP11-90H3.1, SLC60A2, UGGT1, RP11-304C12.4, PLAGL2, G2E3, UBN2

Transcription factor: ZSCAN29 (zinc finger and SCAN domain containing 29)
